Organism: Homo sapiens
Source: Enrichr library Rare Diseases AutoRIF ARCHS4 Predictions
Set type: genes associated with a disease
Resource: https://amp.pharm.mssm.edu/geneshot/

Genes (200):
PTPN14, GPR107, DDR2, RP11-958N24.1, FOXC1, U2AF2, LZTS2, EVC, NFIC, LMNB2, DYNC1H1, CENPB, SLC4A2, WIZ, PDGFRB, ALDH4A1, TEAD3, TRIO, CCND1, RAI1, FBXL19, PTPRS, KHSRP, NCOR2, UBA1,
ZC3H7B, RAD23B, LAMA5, NCKAP1, DVL1, AP3D1, HNRNPUL1, MYO1C, TANC1, NR2F2, FUBP3, SRCAP, EPHB4, SYDE1, SERPINH1, NID1, PC, INCENP, JAG2, ATN1, COL5A2, IRS1, UBR4, ATRN, B4GALT2,
SCRIB, KLC2, GPC1, GTF3C1, ARHGEF17, SMTN, NDST1, FSTL1, IQGAP3, CNOT12, EEF2, ACTN4, SUPT6H, NUMA1, MEGF8, MYOF, ARHGEF25, CDC42BPB, AKT1, MRC2, ARHGEF12, KIRREL1, SLC12A4, PRPF8, AKT1S1,
CARM1, COL16A1, AC009336.19, HOXD9, GBF1, DAB2IP, PTMS, GANAB, LRP5, ARHGAP35, MICAL3, NFATC4, SEC61A1, PRRC2A, ABL1, ZNF703, TNPO2, MAP4, LRRC59, NFE2L1, FGFRL1, GCN1, ZNF664, CTNNA1, HEG1,
PKD1P1, PIK3R2, NLGN2, APP, TRRAP, SETD7, SREBF2, KDM5C, LAMB2, ANKRD52, PARVA, CTIF, PTK7, SORBS3, SNX33, MPRIP, BLTP2, DVL3, SKI, NIBAN2, NAV2, TAOK2, ADGRA2, RAB11FIP5, ZCCHC14,
MTSS2, ATP2A2, SH3BP4, MAZ, UBFD1, CHPF, CEP170B, LAMB1, HCFC1, COL5A1, HOXA11, FKBP10, CTNND1, ZHX3, BCAR1, MYO1B, PTPRK, TBC1D9B, RARG, AMOTL1, PLXNA1, EXT1, GIPC1, HUWE1, MAST2,
SCAF1, CUEDC1, INPPL1, TBC1D16, SEPTIN10, DDB1, TEAD1, COL12A1, PLXNB1, YAP1, EIF4G1, ADCY6, LAMC1, CDC42EP1, HDLBP, CIC, ZNF768, SLC39A7, KANK2, SENP3, MTCL2, MTA1, VASN, SPTAN1, TSPAN9,
SBF1, CSNK1E, FAM168B, PLXNB2, NEURL4, ICMT, KIF1C, CDK16, DAG1, HOXD10, RRBP1, SCARF2, UBE3C, LMO7, LRP1, ATP1A1, DOCK1, IPO7, PRRC2B, SH3PXD2A, CKAP4, RHBDF1, SEC16A, INTS1, CLUH

Gene set: Hypoplasia of the tibia with polydactyly
